timeless
Homo sapiens, Harmonizome dataset GeneRIF Biological Term Annotations

timeless circadian clock. The protein encoded by this gene is highly conserved and is involved in cell survival after damage or stress, increase in DNA polymerase epsilon activity, maintenance of telomere length, and epithelial cell morphogenesis. The encoded protein also plays a role in the circadian rhythm autoregulatory loop, interacting with the PERIOD genes (PER1, PER2, and PER3) and others to downregulate activation of PER1 by CLOCK/ARNTL. Changes in this gene or its expression may promote prostate cancer, lung cancer, breast cancer, and mental disorders. [provided by RefSeq, Feb 2014] (NCBI Entrez Gene Database, 8914)

Set type: biological term
Association: gene-biological term associations from literature-supported statements describing functions of genes
Measurement: association by literature curation

Genes (8):
ATM, CDC45, CHEK2, DDX11, NDUFAF4, RORA, TIMELESS, TIPIN
